microRNA set: GO0072162 metanephric mesenchymal cell differentiation
Species: Homo sapiens
Database: miEAA, miRWalk GO mature

microRNAs (9):
- hsa-miR-145-5p
- hsa-miR-146a-5p
- hsa-miR-181a-5p
- hsa-miR-21-5p
- hsa-miR-29c-3p
- hsa-miR-34a-5p
- hsa-miR-423-5p
- hsa-miR-615-3p
- hsa-miR-93-5p
